Set: GOBP_POSITIVE_REGULATION_OF_CIRCADIAN_SLEEP_WAKE_CYCLE_WAKEFULNESS
Species: Mus musculus
Database: MSigDB 2026.2.Mm, GO biological process
Description: positive regulation of circadian sleep/wake cycle, wakefulness
Exact source: GO:0010841

Members (5):
Uts2r Ptger1 Nlgn1 Uts2 Nps
